positive regulation of type 2 immune response
Bos taurus, Gene Ontology annotations

Any process that activates or increases the frequency, rate, or extent of a type 2 immune response.

Identifier: GO:0002830
Synonyms: up regulation of type 2 immune response; up-regulation of type 2 immune response; upregulation of type 2 immune response
Parent terms: is a regulation of type 2 immune response; is a positive regulation of immune response
Regulates: positively regulates type 2 immune response
Child terms with annotated genes: positive regulation of T-helper 2 cell differentiation (1); positive regulation of T-helper 2 cell cytokine production (5)
Aspect: biological process
Evidence codes: IBA biological aspect of ancestor; IEA electronic annotation; ISS sequence or structural similarity

Genes annotated directly (3):
- NOD2 (nucleotide binding oligomerization domain containing 2): involved in, ISS; IEA
- CD74 (CD74 molecule): involved in, IBA; IEA
- NLRP3 (NLR family pyrin domain containing 3): involved in, ISS

Further genes annotated to more specific terms (4):
IL4 CD81 DENND1B RSAD2
